negative regulation of ossification
Xenopus laevis, Gene Ontology annotations

Any process that stops, prevents, or reduces the frequency, rate or extent of ossification, the formation of bone or of a bony substance or the conversion of fibrous tissue or of cartilage into bone or a bony substance.

Identifier: GO:0030279
Synonyms: down regulation of ossification; down-regulation of ossification; downregulation of ossification; negative regulation of bone biosynthesis; negative regulation of bone formation
Parent terms: is a regulation of ossification; is a negative regulation of multicellular organismal process
Regulates: negatively regulates ossification
Aspect: biological process
Evidence codes: ISS sequence or structural similarity

Genes annotated directly (2):
- tmem53.S (transmembrane protein 53 S homeolog): acts upstream of or within, ISS
- tmem53.L (transmembrane protein 53 L homeolog): acts upstream of or within, ISS
